microRNA set: RP11-403I13.4
Species: Homo sapiens
Database: miEAA, NPInter mature

microRNAs (1):
hsa-miR-106a-3p
